# core-binding factor complex

Organism: Homo sapiens
Source: Gene Ontology annotations
Aspect: cellular component
Evidence codes: IBA biological aspect of ancestor; IEA electronic annotation; IPI physical interaction; TAS traceable author statement

A heterodimeric transcription factor complex that contains an alpha subunit (Runx1, Runx2 or Runx3 in human) that binds DNA and a non-DNA-binding beta subunit (CBFbeta), and binds to a consensus sequence 5'-YGYGGTY-3' found in several enhancers and promoters; the beta subunit enhances the DNA binding of the alpha subunit.

Genes annotated directly (4):
- CBFB (core-binding factor subunit beta): part of, IPI PMID:10856244; TAS PMID:18258917; IPI PMID:20591170; IPI PMID:39696918; 1 more
- RUNX1 (RUNX family transcription factor 1): part of, IPI PMID:10856244; TAS PMID:18258917; IEA
- RUNX2 (RUNX family transcription factor 2): part of, IPI PMID:20591170; IEA
- RUNX3 (RUNX family transcription factor 3): part of, TAS PMID:18258917; IPI PMID:39696918; IEA

Identifier: GO:0016513
Synonyms: CBF complex
Parent terms: is a RNA polymerase II transcription regulator complex
